Gene list: chemokine-mediated signaling pathway
Species: Homo sapiens
Database: Harmonizome dataset GO Biological Process Annotations 2015
Description: A series of molecular signals initiated by the binding of a chemokine to a receptor on the surface of a cell, and ending with regulation of a downstream cellular process, e.g. transcription. (Gene Ontology, GO_0070098)
Link: http://amigo.geneontology.org/amigo/term/GO:0070098
Set type: biological process

Genes (47):
CXCR4, CCR8, RGR, PF4, CCR3, CCL2, CXCL11, CCR9, CXCL13, CCRL2, CXCL8, CMKLR1, GPR75, THPO, CCR5, CXCR6, ACKR3, CCL5, ACKR1, CCR2, CCR10, CCR4, CXCR1, TFF2, CXCL12,
CCR7, XCR1, CXCR5, CXCL2, CCR6, CXCL1, GPR17, CXCL3, CX3CR1, CXCL6, PPBP, CXCR3, PTK2B, CXCR2, CIB1, PF4V1, ACKR2, CXCL9, CXCL10, CXCL5, CCR1, ACKR4
